SYROSINGOPINE
Homo sapiens, Probes & Drugs

Targets (4):
- KDM4E (lysine demethylase 4E): biochemical pActivity 4.8
- KMT2A (lysine methyltransferase 2A): biochemical pActivity 4.95
- MEN1 (menin 1): biochemical pActivity 4.95
- TSHR (thyroid stimulating hormone receptor): biochemical pActivity 4.9
